# CCR6 chemokine receptor binding

Organism: Rattus norvegicus
Source: Gene Ontology annotations
Aspect: molecular function
Evidence codes: IBA biological aspect of ancestor; ISO sequence orthology; ISS sequence or structural similarity

Binding to a CCR6 chemokine receptor.

Genes annotated directly (4):
- Defb1 (defensin beta 1): enables, ISS; IBA; ISO
- Ccl20 (C-C motif chemokine ligand 20): enables, ISS; ISO
- Defb5 (defensin beta 5): enables, IBA; ISO
- Defb4 (defensin beta 4): enables, ISS; IBA; ISO

Genes annotated directly: enables, IBA (10):
Defb10, Defb11, Defb14, Defb17, Defb3, Defb33, Defb37, Defb38, Defb39, Defb9

Identifier: GO:0031731
Synonyms: LARC receptor binding
Parent terms: is a CCR chemokine receptor binding
